# KUHNT-JUNIUS DEGENERATION

Organism: Homo sapiens
Source: Enrichr library Jensen DISEASES Experimental 2025
Set type: genes associated with a disease
Resource: http://diseases.jensenlab.org/

Genes (190):
ABCA1, TNFAIP1, FYB1, RPS21, HSPA1B, TNXB, SPDYE3, RBBP8NL, CFB, CTRB2, ALDH2, LDHD, NPLOC4, CCDC71L, COL4A4, FAAP100, BRAP, TGFBR1, DNAJC14, R3HCC1, PIK3CG, CFHR3, VWA7, ALDH1A2, ZNF335,
PCIF1, SH2D3A, FSCN2, CNN2, CFHR4, CFHR2, ZNRF1, MFF, SLC16A8, SOX10, KMT2E, LSM2, CD63, SLC12A5, LIPC, CATSPERD, NLRC5, PPP1R35, GATA5, TRPM3, RELB, ATF7IP2, TSPAN10, PLA2G12A, GRIN3B,
VARS1, POLR2E, NCOA5, PRTFDC1, ITGA7, CHMP7, GAR1, RRH, CTRB1, ALG2, ADAMTS9, CAPS, TNFRSF10D, ARHGAP45, WHR1, BAIAP2L2, ORMDL2, DUS3L, C2, ACTG1, HSPA1A, AQP9, GDF11, C9, C3,
FUT6, POLDIP2, PICK1, APOC2, CASP6, CETP, PLTP, CFH, VEZT, LAMA5, COL4A3, SLC12A3, NEURL2, NRTN, WDR18, SLC44A4, CMSS1, EHMT2, VAV1, TNR, VMAC, ARHGAP21, PLA2G6, HSPH1, CFHR1,
APOE, LOXL2, BCAM, RHBDD1, TIMP3, BLOC1S1, DMBT1, BAHCC1, EMP2, SEBOX, HERPUD1, MAGI2, SYN3, SEC61B, SRPK2, TMEM259, FGD6, DXO, C4A, HTRA1, VMA12, NDUFA11, PLEKHA1, ACAD10, MEPCE,
GPR108, PDE6G, MCUB, SLC46A1, HSPA1L, POLR2F, DAB2, TNFSF14, CABLES2, PILRA, CTSA, NYAP1, TOMM40, TMEM97, SBNO2, RAD51B, NEU1, COL8A1, FUT5, CYP21A2, SPATA25, APOC4, RDH5, ARMS2, ATXN2,
CFI, ZFP1, KDM4C, SPEF2, ZBTB12, KCNT2, ABCA7, POLR1C, GPX4, NECTIN2, NR2C1, PCSK6, IFT20, BCAR1, TRIP10, COL15A1, APOC1, C4B, OR10P1, NIPSNAP3B, CLPTM1, B3GLCT, MMP9, VTN, SARNP,
TM4SF20, FUT3, INHBA, NELFE, ARID3A, SARM1, CFDP1, PRR22, RANBP3, SPATA13, ZCWPW1, TNFRSF10A, PILRB, LRIT3, TSC22D4
